UHMK1
Homo sapiens, miEAA, miRTarBase mature

microRNAs (117):
- hsa-miR-1-3p
- hsa-miR-105-3p
- hsa-miR-124-3p
- hsa-miR-1277-5p
- hsa-miR-1324
- hsa-miR-136-3p
- hsa-miR-139-5p
- hsa-miR-142-5p
- hsa-miR-148b-3p
- hsa-miR-151a-3p
- hsa-miR-185-5p
- hsa-miR-186-5p
- hsa-miR-190a-3p
- hsa-miR-1910-3p
- hsa-miR-194-5p
- hsa-miR-200a-5p
- hsa-miR-200b-5p
- hsa-miR-216b-3p
- hsa-miR-28-3p
- hsa-miR-2909
- hsa-miR-298
- hsa-miR-3121-5p
- hsa-miR-3133
- hsa-miR-3149
- hsa-miR-3157-3p
- hsa-miR-3162-5p
- hsa-miR-3166
- hsa-miR-3183
- hsa-miR-32-3p
- hsa-miR-335-5p
- hsa-miR-340-5p
- hsa-miR-345-5p
- hsa-miR-3606-5p
- hsa-miR-3692-3p
- hsa-miR-3713
- hsa-miR-3714
- hsa-miR-372-5p
- hsa-miR-377-3p
- hsa-miR-382-3p
- hsa-miR-410-3p
- hsa-miR-4305
- hsa-miR-4463
- hsa-miR-4499
- hsa-miR-4528
- hsa-miR-4678
- hsa-miR-4684-5p
- hsa-miR-4696
- hsa-miR-4711-5p
- hsa-miR-4723-3p
- hsa-miR-4733-5p
- hsa-miR-4742-3p
- hsa-miR-4764-5p
- hsa-miR-4768-5p
- hsa-miR-4775
- hsa-miR-4788
- hsa-miR-494-3p
- hsa-miR-495-3p
- hsa-miR-496
- hsa-miR-5011-5p
- hsa-miR-503-5p
- hsa-miR-513a-5p
- hsa-miR-520f-5p
- hsa-miR-548a-5p
- hsa-miR-548ab
- hsa-miR-548ad-5p
- hsa-miR-548ae-5p
- hsa-miR-548ak
- hsa-miR-548am-5p
- hsa-miR-548an
- hsa-miR-548ap-5p
- hsa-miR-548aq-5p
- hsa-miR-548ar-5p
- hsa-miR-548as-5p
- hsa-miR-548au-5p
- hsa-miR-548av-5p
- hsa-miR-548ay-5p
- hsa-miR-548b-5p
- hsa-miR-548bb-5p
- hsa-miR-548c-3p
- hsa-miR-548c-5p
- hsa-miR-548d-5p
- hsa-miR-548h-5p
- hsa-miR-548i
- hsa-miR-548j-5p
- hsa-miR-548k
- hsa-miR-548l
- hsa-miR-548o-5p
- hsa-miR-548w
- hsa-miR-548y
- hsa-miR-5584-5p
- hsa-miR-559
- hsa-miR-5590-3p
- hsa-miR-5688
- hsa-miR-5689
- hsa-miR-651-5p
- hsa-miR-6511a-5p
- hsa-miR-6511b-5p
- hsa-miR-6716-5p
- hsa-miR-6726-3p
- hsa-miR-6733-3p
- hsa-miR-6750-5p
- hsa-miR-6757-3p
- hsa-miR-6769b-3p
- hsa-miR-6809-3p
- hsa-miR-6822-5p
- hsa-miR-6833-3p
- hsa-miR-6854-5p
- hsa-miR-6865-3p
- hsa-miR-6886-3p
- hsa-miR-6892-3p
- hsa-miR-8054
- hsa-miR-874-3p
- hsa-miR-888-5p
- hsa-miR-9-5p
- hsa-miR-938
- hsa-miR-944
- hsa-miR-9500
